GO term: receptor tyrosine kinase binding
Species: Arabidopsis thaliana
Database: Gene Ontology annotations
Description: Binding to a receptor that possesses protein tyrosine kinase activity.
Identifier: GO:0030971
Parent terms: is a signaling receptor binding; is a protein tyrosine kinase binding
Aspect: molecular function
Evidence codes: IEA electronic annotation; IPI physical interaction

Genes annotated directly (2):
- GER1: enables, IPI with TMK1 PMID:37979582; IEA
- GER3 (germin 3): enables, IPI with TMK1 PMID:37979582; IEA
